N-terminal peptidyl-glycine methylation (GO:0018013)
Homo sapiens, miEAA, GO Annotations indirect mature

microRNAs (29):
hsa-miR-193b-5p, hsa-miR-3200-3p, hsa-miR-4437, hsa-miR-3622b-3p, hsa-miR-1224-3p, hsa-miR-3116, hsa-miR-6872-3p, hsa-miR-4662a-5p, hsa-miR-3064-5p, hsa-miR-124-3p, hsa-miR-6765-3p, hsa-miR-4674, hsa-miR-1226-3p, hsa-miR-1915-5p, hsa-miR-411-5p, hsa-miR-4690-3p, hsa-miR-10a-5p, hsa-miR-562, hsa-miR-4433a-5p, hsa-miR-6832-5p, hsa-miR-1303, hsa-miR-661, hsa-miR-3622a-3p, hsa-miR-3149, hsa-miR-5685,
hsa-miR-7856-5p, hsa-miR-6504-5p, hsa-miR-29a-5p, hsa-miR-483-5p
